Disease: Bartter disease type 1
Species: Xenopus laevis
Database: Alliance of Genome Resources disease annotations
Description: A Bartter disease that has material basis in homozygous or compound heterozygous mutation in the sodium-potassium-chloride cotransporter-2 gene (SLC12A1) on chromosome 15q21.
Identifier: DOID:0110142
Synonyms: BARTS1; Bartter syndrome type 1; Bartter syndrome type 1 antenatal; Hyperprostaglandin E syndrome 1; HYPOKALEMIC ALKALOSIS WITH HYPERCALCIURIA 1, ANTENATAL; Hypokalemic alkalosis with hypercalciuria, antenatal
Parent terms: is a Bartter disease
Evidence codes: IEA electronic annotation

Associated genes (1):
- slc12a1.L (solute carrier family 12 member 1 L homeolog): implicated via orthology, IEA based on SLC12A1 (Hsa)
